# MOT3 (Mot3p)

Organism: Saccharomyces cerevisiae
Source: TFLink, small- and large-scale evidence

Targets (803):
ADD66, QRI7, RIB4, AFG2, PHO8, PHO12, PDC5, JLP1, TKL1, ATP17, UBP7, RSB1, MFA1, SEC22, UBX2, SEC72, PAU7, MEP1, COX13, FAU1, ITR1, RPL24B, EIS1, MIC27, HAP4,
NCE102, TSL1, GAS2, MCR1, MIX14, BUR6, NUP42, LEU1, RRD1, PLB2, INO1, ATP2, SPS4, AHA1, BBP1, COX8, NCE103, GIS1, PCL1, AGA2, GDA1, DFG5, FLO5, LYS21, TFS1,
PAB1, VPS15, ECM1, HSP60, ODC1, BUD9, RPO26, EFM6, TOS2, TCB3, FTR1, HXT12, RPS22A, TIR3, RIB3, HSP12, RAD23, HXT4, RME1, ADY3, MMM1, AUS1, MEF2, DIF1, SOG2,
TNA1, BDH1, HXT1, IMA1, FET3, TOM70, LOC1, AIM4, PAU15, GEP3, HSP104, HXT17, SHU1, PAU16, FZF1, MRS6, NFS1, TSR4, COX11, SRL1, SUL1, LYS12, SPC29, BET5, SIP18,
VRG4, SSN3, PRM5, SUC2, DDR2, SOR2, ENT3, PRM4, YAP5, SSU1, MHR1, ERG6, GCG1, SRY1, PHO3, ERV15, LDB19, FCY21, HXK1, PCL5, ATP3, MEI4, BOI2, PAU24, COS3,
HPF1, RPL5, OAC1, COS12, TMC1, POR2, YRF1-3, PET100, YPI1, TDH1, AIM33, HEF3, HSC82, ZRT1, COX5B, SPC2, ODC2, SPS100, ACO1, VPS16, HSP82, COR1, PBI2, GPM2, GCR1,
SOL4, PAU3, ARE1, DIM1, KTR6, KIC1, HSH49, TDH3, RPS1B, TAF10, RSM26, RRP5, ELO3, COS4, BNS1, RRG1, CWC21, YEH1, DBF20, ETT1, ARO10, DUS3, DEF1, NDD1, MET14,
PAU10, SHE4, IKS1, EAF6, ENO1, GAD1, BCH2, ENT2, SCS7, ERG2, PHD1, SEC3, MRPL31, TPA1, VMA7, PGI1, CHA1, MET5, SUR2, AIM34, KAP123, SUT1, MIC12, ALD5, SAM2,
NDJ1, OSW2, FMP16, CWP1, MRS1, GAS1, ROX1, ATP18, DCS1, NNT1, RMR1, SNO2, ATP19, APP1, CCW22, PHO5, SHC1, NRD1, RDL1, SSC1, FLO11, TIM50, CMC1, NUP1, BUD21,
INM2, PNT1, SWS2, IMP2, MDM32, YRF1-6, DUO1, PAU8, IME1, MRPL13, FRT2, PFK27, POA1, IGD1, TPO4, DMA2, SPL2, MIX23, CAB5, MRF1, KNS1, SHR5, HTD2, CGR1, SUT2,
CDC39, DFR1, NUP170, RNR1, EFB1, SNC2, AIM20, PAU19, DCS2, HEL1, SAK1, HUG1, DIG1, RRP36, ECM3, TIM23, HSP26, PUB1, QCR7, LPD1, PEX15, VPS54, NRK1, MGA2, IZH4,
ALD2, MSC1, WHI2, CLB1, SED1, LEE1, QCR9, LRP1, TIR1, SFA1, KRE6, IMD3, SOL3, SAM3, GDS1, SEC53, MBA1, RNR2, VPS55, TMA7, ECM22, COA4, PRO1, TUB3, GLO2,
PRB1, RPS20, LOT6, DIC1, FCY22, RIP1, VPH1, RNR3, TIP20, NAT5, GAL3, HXT3, RSP5, RGI2, PHM8, ENT4, NCR1, PDH1, STO1, VPS45, RTT102, RSM18, HSP30, FMP40, FLO10,
NKP1, NDE1, SKO1, TOS6, UBA4, TUB1, GSH1, ATP20, SIT1, KAR3, MRPL40, RTA1, SSP120, ILV3, SST2, BNA1, YNK1, BAT1, RRT14, TIF5, TDH2, DNM1, TDA2, BRR2, SOR1,
MSR1, PRY1, RPS24B, CIT1, VNX1, SRD1, RTR2, AFR1, ERG28, TOM71, HMS1, BMT5, MSI1, AXL1, SSN8, ATP12, VPS25, RSM23, MLH2, NOT5, OXR1, TOS1, UAF30, ATO3, VPS1,
ERG3, JEN1, CPA2, BAR1, GSY1, PTC2, GPH1, AAC3, ECM13, MED4, SSE1, POM33, MSW1, MRP7, ERG11, BTN2, HEM13, UBP15, RRP8, RKI1, THI72, MZM1, CCS1, KRE2, ATP14,
SCL1, COX7, EHT1, ACH1, PTC1, ALT1, MNS1, PMD1, MRPS16, MRPL32, PNS1, MGR2, KAR2, FAR1, VTC1, ECM32, MDL2, CCA1, GRE1, TIP1, BUD20, VBA2, YHB1, ALB1, PRE10,
PHM7, SYC1, PUS5, COX12, TIR4, ACT1, SGN1, SSP1, AVT6, TIR2, ARG1, PZF1, OTU1, MBF1, PAU11, MIG3, MOH1, SEC59, CKA2, ERG25, MPH2, THG1, SOH1, BUD16, MRH4,
GDB1, CDC36, FIT3, SSB2, RUB1, MEH1, IPT1, PAU4, DUR3, RPS27B, HSP33, FYV4, OM14, HIS1, SQT1, SAM1, AMN1, FBA1, SDH2, TVP18, SOL1, MCK1, TY3A-G, CHO1, PET117,
VPS51, SFP1, ADR1, NMA1, GIP3, PRM1, RGT2, FMP48, YIP5, BET1, ATP1, AGP1, ZAP1, NDI1, MLC1, GPP2, GPI13, MOT1, LEU2, FKS1, GND1, MAL32, YEF3, GPA2, URA3,
PIR1, SAE3, MPP6, CHO2, CDC20, TUF1, ARI1, FCF2, RPL33B, FUS1, APE1, SPO19, PAU14, DLD3, DAN1, RPS22B, ERO1, MNR2, DEG1, ROX3, FUN14, GLY1, IFA38, AVT2, SNO4,
PIL1, FUS3, PAC10, MET22, KEL1, SDS24, MSC3, SPF1, SDS3, ATG22, SEC27, RNP1, SWI1, MRPL38, SUE1, IMP2', RTC3, KGD2, CYS4, TPK2, MMF1, SMF1, TOP1, ATP7, WHI3,
PAU20, KAE1, VTS1, BNI1, PCL7, CIN4, CPR3, LPX1, RAD16, ZPR1, APN2, HXT2, UTH1, MRH1, EGT2, MAK10, GSY2, PUT2, PAU12, SCM4, COX4, HAP1, BSD2, IES6, PHM6,
CIT2, AAH1, GIM5, DDR48, AGA1, SGA1, YGP1, SAP30, FIG1, GGC1, CLN1, MSA2, PET9, MSN2, SRP21, COS2, ISF1, CPR8, PSA1, BUD8, ACB1, QDR2, ELP4, BEM1, GDH1,
PRC1, PRS2, ARO9, SRN2, INA17, RSN1, PAU22, IMD2, RPS24A, HSP32, CIR2, GPD2, STP4, HOL1, GIR2, CDC26, DSF1, AQY1, ENB1, YPS5, UBC9, SFG1, FRE1, EUG1, PAU6,
RTN2, ARG3, RPL24A, AAT2, MSG5, LEU4, GAS3, SET4, DAN4, ERG9, YKU80, GAL2, AAC1, CRZ1, GUP2, IRA2, IES4, RPL37B, MDG1, DSK2, EST3, RPS6B, RPB9, AIM41, SHM2,
GAL11, CHS2, CTL1, PAU23, SMX2, PPH21, TKL2, FAR11, SIM1, TMA16, MRPL28, ZPS1, GRE2, AIF1, OSH6, TEP1, HXT15, SOM1, ADE3, PYK2, ATP15, ZRT2, RPL39, CAJ1, JHD1,
GAS5, CPT1, CYT1, ETP1, QCR10, FYV7, RIF1, IRS4, MRP4, STL1, SEC66, TSR2, DOT5, MRPL10, PHO11, ERG5, COX5A, YBT1, BNA7, IMA5, UTR4, MAE1, YPS3, YRO2, RPI1,
PAU21, BMH1, KAR4, HPT1, RRS1, CSM4, CLB6, ICY1, YTP1, ASG7, UPS2, MFA2, TEF1, MNT3, ICS2, CYC1, THI7, TRS20, LRE1, CWP2, SVL3, CSI2, RPL29, ISU1, HSP10,
FRE4, MSC6, MRX1, HXT7, PAU5, MCH4, ADH1, COX9, STE6, PDC1, TIM11, FPR2, FUM1, HXT16, NAB3, OST3, IZH3, COX17, APA1, PHB2, SNN1, SOD1, MSS116, MAL12, RAP1,
HNT3, CRM1, SPE2, YRF1-7, RAM1, DAP1, CPA1, IDH1, INO4, DER1, MRPL39, YHC1, UBC12, PDR11, REE1, GET2, EXG2, ATP5, PIN4, GYP8, COX6, MYO1, MOT3, MAM33, PEX6,
COG3, TMA10, MIC26, IRC23, HMG1, STE2, CTS1, PRM6, GLG1, RNR4, VEL1, GCV1, NPY1, PAU1, LSP1, SFI1, WSC2, GGA2, LEA1, HOG1, HEM14, QCR8, MLF3, SPC25, BIO4,
ADH2, ANB1, BCK2
